Phenotype: Atrophodermia vermiculata
Species: Homo sapiens
Database: Human Phenotype Ontology gene annotations
Description: Symmetrical vermiform facial atrophy that affects mainly the forehead, the chin, the ear lobes and helices. Atrophodermia vermiculata is characterized by erythema and follicular plugs on the cheeks, developing into painless reticular impressions.
Identifier: HP:0100837
Synonyms: Vermiculata atrophoderma
Parent terms: is a Atypical scarring of skin; is a Abnormality of facial soft tissue

Genes with this phenotype in their diseases (1):
- NLRP1 (NLR family pyrin domain containing 1): recurrent respiratory papillomatosis (OMIM:618803, 2/2)
